Organism: Mus musculus
Source: DIANA-TarBase v9

Targets supported by qCLASH (1):
- Laptm4a (lysosomal-associated protein transmembrane 4A)

microRNA: mmu-miR-1955-5p
